# positive regulation of chromosome segregation

Organism: Mus musculus
Source: Gene Ontology annotations
Aspect: biological process
Evidence codes: IEA electronic annotation; IMP mutant phenotype; ISO sequence orthology; ISS sequence or structural similarity

Any process that activates or increases the frequency, rate or extent of chromosome segregation, the process in which genetic material, in the form of chromosomes, is organized and then physically separated and apportioned to two or more sets.

Genes annotated directly (14):
- Ncapg2 (non-SMC condensin II complex, subunit G2): involved in, IMP PMID:25474630
- Ncapd3 (non-SMC condensin II complex, subunit D3): involved in, IMP PMID:25474630
- Cdc6 (cell division cycle 6): involved in, IEA; ISO
- Smc4 (structural maintenance of chromosomes 4): involved in, IMP PMID:25474630
- Ncaph2 (non-SMC condensin II complex, subunit H2): involved in, IMP PMID:25474630
- Numa1 (nuclear mitotic apparatus protein 1): involved in, ISS; IEA; ISO
- Ncapd2 (non-SMC condensin I complex, subunit D2): involved in, IMP PMID:25474630
- Smc6 (structural maintenance of chromosomes 6): involved in, ISS; IEA; ISO
- Ncapg (non-SMC condensin I complex, subunit G): involved in, IMP PMID:25474630
- Smc2 (structural maintenance of chromosomes 2): involved in, IMP PMID:25474630
- Rad18 (RAD18 E3 ubiquitin protein ligase): involved in, ISS; ISO
- Smc5 (structural maintenance of chromosomes 5): involved in, ISS; ISO
- Ncaph (non-SMC condensin I complex, subunit H): involved in, IMP PMID:25474630
- Cenpe (centromere protein E): involved in, IMP PMID:12925705

Complexes and other annotated entities (2):
- Condensin I complex: involved in, IMP PMID:25474630
- Condensin II complex: involved in, IMP PMID:25474630

Further genes annotated to more specific terms (17):
- Aurkb (aurora kinase B)
- Becn1 (beclin 1, autophagy related)
- Birc5 (baculoviral IAP repeat-containing 5)
- Ccnb1 (cyclin B1)
- Cdca8 (cell division cycle associated 8)
- Cdk1 (cyclin dependent kinase 1)
- Hnrnpu (heterogeneous nuclear ribonucleoprotein U)
- Incenp (inner centromere protein)
- Kat2b (K(lysine) acetyltransferase 2B)
- Kat5 (K(lysine) acetyltransferase 5)
- Mad1l1 (MAD1 mitotic arrest deficient 1-like 1)
- Mad2l1bp (MAD2L1 binding protein)
- Prap1 (proline-rich acidic protein 1)
- Rcc2 (regulator of chromosome condensation 2)
- Sirt2 (sirtuin 2)
- Ska1 (spindle and kinetochore associated complex subunit 1)
- Ska3 (spindle and kinetochore associated complex subunit 3)

Identifier: GO:0051984
Synonyms: up regulation of chromosome segregation; up-regulation of chromosome segregation; upregulation of chromosome segregation
Parent terms: is a regulation of chromosome segregation; is a positive regulation of cell cycle process
Regulates: positively regulates chromosome segregation
Child terms with annotated genes: positive regulation of attachment of spindle microtubules to kinetochore (12); positive regulation of mitotic sister chromatid segregation (9)
